microRNA family: miR-151-5p
Species: Mus musculus
Database: TargetScan Mouse
Method: predicted from conserved seed matches in 3' UTRs; 8mer sites are usually the strongest, then 7mer-m8 and 7mer-A1

Predicted targets whose best site is 7mer-1a (2):
Il1rapl1, Fezf2

Predicted targets whose best site is 7mer-m8 (12):
- 9330151L19Rik (RIKEN cDNA 9330151L19 gene)
- A930016O22Rik (RIKEN cDNA A930016O22 gene)
- Aph1a (aph1 homolog A, gamma secretase subunit)
- Casz1 (castor zinc finger 1)
- Dyrk1b (dual-specificity tyrosine phosphorylation regulated kinase 1b)
- Gm15821 (predicted gene 15821)
- H3c10 (H3 clustered histone 10)
- N4bp1 (NEDD4 binding protein 1)
- Rufy2 (RUN and FYVE domain-containing 2)
- Slc24a2 (solute carrier family 24 (sodium/potassium/calcium exchanger), member 2)
- Sox12 (SRY (sex determining region Y)-box 12)
- Strbp (spermatid perinuclear RNA binding protein)

Predicted targets whose best site is 8mer (8):
- Entrep2 (endosomal transmembrane epsin interactor 2)
- 1500002C15Rik (RIKEN cDNA 1500002C15 gene)
- Ralgapa1 (Ral GTPase activating protein, alpha subunit 1)
- Ppp1r3b (protein phosphatase 1, regulatory subunit 3B)
- Lrrc14 (leucine rich repeat containing 14)
- Ecm1 (extracellular matrix protein 1)
- Syt3 (synaptotagmin III)
- Fhip1b (FHF complex subunit HOOK interacting protein 1B)
